Organism: Homo sapiens
Source: Harmonizome dataset DISEASES Text-mining Gene-Disease Association Evidence Scores
Set type: disease
Association: gene-disease associations from automated text-mining of biomedical literature
Measurement: association by text-mining

Genes (259):
ATP12A, ATP4A, GAST, HRH2, SST, CYP2C19, INS, CCK, OCM2, PPY, OCM, PGC, GRP, ABO, CXCL8, PTGS2, DNAH8, IL1B, MLN, CD79A, MUC5B, GCG, NTS, POMP, IL1RN,
LCT, ALB, PGA3, PGA4, SOD2, CAT, CBLIF, CALCA, POMC, HSPB7, MPO, ALPG, ALPP, ALPL, F2, EHF, NAT1, MEN1, GHRL, ADGRL1, GIP, TFF2, DCLK3, PTH, TNF,
SCG5, HNMT, CD4, PTPRB, CCKBR, TRH, MUC6, PTGS1, CBS, LYZ, ASMT, PCNA, HLA-DQA1, HLA-DQA2, JAML, HSPD1, OR4F29, SPAG6, FGF2, TOX, CCKAR, RER1, ESPN, ADH7, FLNA,
OR10T2, MGAM, EPC2, AANAT, TES, MGP, OAF, H2AC20, H2AC19, H2AC18, HDC, NOS2, TLR4, CISD2, AKR7A2, PTPN11, ODC1, PYY, PPIG, TREH, IFT122, FEZF1, NPS, FEZF2, L3MBTL3,
ADM2, PPIB, SERPINA1, APLF, MOB1A, NOD1, GRHL1, PLG, FGD5, IGLV2-8, CDX2, SGTA, SELPLG, MUSTN1, CYP2B6, DLGAP2, PRL, PRSS21, WAPL, CRH, CRP, ACVRL1, OR10K2, ADH1B, VGF,
NOCT, A4GNT, CCL3, HTR4, HSPA1L, P4HTM, OR10K1, BCHE, CHGA, TLR2, TFF1, GSR, FBF1, ZFYVE9, PLA2G1B, ACE, LTF, SLBP, EGR1, PRRC2A, GPX5, CYGB, GPX4, ARPC2, ARG2,
PSCA, TET3, SOCS2, VIP, PTPRZ1, TMEM51, F3, VWF, CTSE, GPX1, TP53, HSD17B10, CLDN3, NFKBIA, MUC2, SMOX, TF, IL6, NADK, LMO7, PTPN7, SLC26A9, LTA, GSTA3, F7,
GSTA2, GSTA4, EPHA4, GSTA1, TAC1, PCLAF, EBF2, CYP2C9, GH1, PTPRA, CYP3A4, SCAI, PIN4, AMELY, CHL1, AMELX, CD34, ITGA2, ENG, CLDN1, CLDN7, THAP3, REXO1L1P, CNGB3, EZR,
CXCR1, CLDN14, MRS2, RSPO1, HGFAC, DNASE2, PDGFRA, IFNE, FYN, ADGRV1, THEM4, DKK4, PLEKHN1, GPBAR1, DVL3, NBPF1, OCA2, MYO9B, RPL13A, PRAMEF10, IKZF3, IL18RAP, MIXL1, SCARF1, GH2,
FUCA2, OCLN, F13A1, NOX5, MLNR, WNT3, POU2F3, ADH4, CENPS, FBXL15, CA6, AMY2A, PTCH1, ASRGL1, RHOD, SMAD4, DARS1, MARS1, ALOX15, KRT7, IFI44L, VIPR2, STYK1, PZP, CCL26,
CDX1, RAF1, DKK1, TSLP, AGR2, SOD3, XDH, CD109, GSTP1

Gene list: peptic ulcer disease
